protein localization to cell surface (GO:0034394)
Mus musculus, miEAA, GO Annotations indirect mature

microRNAs (88):
mmu-miR-434-3p, mmu-miR-1896, mmu-miR-7b-5p, mmu-miR-185-5p, mmu-miR-362-5p, mmu-miR-1903, mmu-miR-20a-5p, mmu-miR-3085-3p, mmu-miR-30e-5p, mmu-miR-362-3p, mmu-miR-329-3p, mmu-miR-1971, mmu-miR-30d-5p, mmu-miR-34c-5p, mmu-miR-669f-3p, mmu-miR-1981-5p, mmu-miR-3470b, mmu-miR-154-5p, mmu-miR-743b-3p, mmu-miR-466d-5p, mmu-miR-297c-5p, mmu-miR-5125, mmu-miR-155-5p, mmu-miR-3064-5p, mmu-miR-3110-5p,
mmu-miR-466i-3p, mmu-miR-24-3p, mmu-miR-297b-5p, mmu-miR-410-3p, mmu-miR-34b-5p, mmu-miR-344e-3p, mmu-miR-384-5p, mmu-miR-203-5p, mmu-miR-30c-5p, mmu-miR-129-1-3p, mmu-miR-690, mmu-miR-1192, mmu-miR-186-5p, mmu-miR-466k, mmu-miR-30a-5p, mmu-miR-9-5p, mmu-miR-297a-5p, mmu-miR-340-5p, mmu-miR-144-3p, mmu-miR-709, mmu-miR-344d-3p, mmu-miR-290a-5p, mmu-miR-425-5p, mmu-miR-369-3p, mmu-miR-374b-5p,
mmu-miR-1943-5p, mmu-miR-19b-3p, mmu-miR-124-3p, mmu-miR-142a-5p, mmu-miR-350-3p, mmu-miR-223-3p, mmu-miR-181a-5p, mmu-miR-495-3p, mmu-miR-15a-5p, mmu-miR-140-5p, mmu-miR-703, mmu-miR-743a-3p, mmu-miR-292a-5p, mmu-miR-344f-5p, mmu-miR-3087-3p, mmu-miR-101b-3p, mmu-miR-324-3p, mmu-miR-207, mmu-miR-802-5p, mmu-miR-200a-3p, mmu-let-7b-5p, mmu-miR-759, mmu-miR-30b-5p, mmu-miR-882, mmu-miR-129-2-3p,
mmu-miR-3473a, mmu-miR-26a-5p, mmu-miR-541-5p, mmu-miR-17-5p, mmu-miR-467f, mmu-miR-101a-3p, mmu-miR-466i-5p, mmu-miR-466l-5p, mmu-miR-680, mmu-miR-466f-3p, mmu-miR-31-5p, mmu-miR-149-5p, mmu-miR-34a-5p
